Cell type: Macrophages, Ovary
Species: Homo sapiens
Database: singleCellBase
Papers: Single-cell transcriptional profiling identifies a cluster of potential metastasis-associated UBE2C+ cells in immature ovarian teratoma | A single-cell landscape of high-grade serous ovarian cancer
Tissue: Ovary

Markers, PMID 32505346 (3):
APOC1 CD14 CD68

Markers, PMID 32572264 (4):
AIF1, CD14, CD163, CSF1R
